Organism: Bos taurus
Source: Gene Ontology annotations
Aspect: biological process
Evidence codes: IEA electronic annotation

Genes annotated directly (1):
- ARX (aristaless related homeobox): involved in, IEA

Further genes annotated to more specific terms (1):
RFX6

GO term: intestinal type D enteroendocrine cell differentiation
The process in which relatively unspecialized cells acquire specialized structural and/or functional features of an intestinal type D enteroendocrine cell. Intestinal type D enteroendocrine cells are found in the gastrointestinal tract and in the pancreas and secrete somatostatin.
Identifier: GO:7770025
Parent terms: is a enteroendocrine cell differentiation; is a neuroendocrine cell differentiation
Child terms with annotated genes: pancreatic D cell differentiation (1)
